# Transcription Elongation-Coupled Chromatin Remodeling (GO:0140673)

Organism: Homo sapiens
Source: Enrichr library GO Biological Process 2026
Set type: genes annotated to a Gene Ontology biological process
Resource: http://www.geneontology.org/

Genes (13):
ASF1A ASF1B BRD2 BRD3 CDK9 GLYR1 HIRA IWS1 SART3 SSRP1 SUPT16H SUPT6H USP15
